Gene list: PMC11125855__F1
Species: Homo sapiens
Database: Harmonizome dataset PFOCR Pathway Figure Associations 2024
Description: Intracellular DNA sensors involved in the activation of IFN signaling and the NFKB pathway (Pathway Figure Optical Character Recognition, )
Study: PMC11125855
Link: https://pfocr.wikipathways.org/figures/PMC11125855__F1.html
Set type: pathway
Association: protein-pathway associations extracted from figures in published literature
Measurement: association by literature curation

Genes (16):
- DDX41 (DEAD-box helicase 41)
- DHX36 (DEAH-box helicase 36)
- DHX9 (DExH-box helicase 9)
- HNRNPA2B1 (heterogeneous nuclear ribonucleoprotein A2/B1)
- IRAK1 (interleukin 1 receptor associated kinase 1)
- IRAK4 (interleukin 1 receptor associated kinase 4)
- IRF3 (interferon regulatory factor 3)
- IRF7 (interferon regulatory factor 7)
- JMJD6 (jumonji domain containing 6, arginine demethylase and lysine hydroxylase)
- MAVS (mitochondrial antiviral signaling protein)
- MYD88 (MYD88 innate immune signal transduction adaptor)
- TBK1 (TANK binding kinase 1)
- TLR9 (toll like receptor 9)
- TNF (tumor necrosis factor)
- TRAF3 (TNF receptor associated factor 3)
- TRAF6 (TNF receptor associated factor 6)
